# hoxa13

Organism: Homo sapiens
Source: Harmonizome dataset GeneRIF Biological Term Annotations
Set type: biological term
Association: gene-biological term associations from literature-supported statements describing functions of genes
Measurement: association by literature curation

homeobox A13. In vertebrates, the genes encoding the class of transcription factors called homeobox genes are found in clusters named A, B, C, and D on four separate chromosomes. Expression of these proteins is spatially and temporally regulated during embryonic development. This gene is part of the A cluster on chromosome 7 and encodes a DNA-binding transcription factor which may regulate gene expression, morphogenesis, and differentiation. Expansion of a polyalanine tract in the encoded protein can cause hand-foot-uterus syndrome, also known as hand-foot-genital syndrome. [provided by RefSeq, Jul 2008] (NCBI Entrez Gene Database, 3209)

Genes (6):
ANXA2, HOTTIP, HOXA13, HOXA9, NUP98, SOD2
